Relations of Homo sapiens IGFLR1 in curated interaction databases, through Pathway Commons

IGFLR1 interacts with IGFL1 (IntAct) [PMID 21454693]; IGFL2 (IntAct) [PMID 21454693]; IGFL3 (IntAct) [PMID 21454693].